transcription regulator activity
Candida albicans SC5314, Gene Ontology annotations

A molecular function that controls the rate, timing and/or magnitude of gene transcription. The function of transcriptional regulators is to modulate gene expression at the transcription step so that they are expressed in the right cell at the right time and in the right amount throughout the life of the cell and the organism. Genes are transcriptional units, and include bacterial operons.

Identifier: GO:0140110
Parent terms: is a molecular_function
Child terms with annotated genes: DNA-binding transcription factor activity (222); transcription elongation factor activity (2); transcription coregulator activity (64); mitochondrial transcription factor activity (1)
Aspect: molecular function
Evidence codes: IGI genetic interaction; IMP mutant phenotype

Genes annotated directly (2):
- ADA2 (chromatin-binding transcription regulator): enables, IGI with CGD:CAL0000197117 PMID:16552442; IMP PMID:16552442
- CAS5 (Cas5p): enables, IGI with CGD:CAL0000192402 PMID:16552442

Further genes annotated to more specific terms (280):
ACE2, ADR1, AHR1, ARG81, ARG83, ARO80, ASG1, ASH1, BAS1, BCR1, BRE1, BRG1, CAALFM_C101860WA, CAALFM_C102720WA, CAALFM_C103460CA, CAALFM_C104510WA, CAALFM_C104560WA, CAALFM_C109110WA, CAALFM_C111690WA, CAALFM_C200640WA, CAALFM_C201870CA, CAALFM_C202110CA, CAALFM_C202120WA, CAALFM_C202630WA, CAALFM_C204490WA,
CAALFM_C205640WA, CAALFM_C205770WA, CAALFM_C205860CA, CAALFM_C207040WA, CAALFM_C207370WA, CAALFM_C209880CA, CAALFM_C301220WA, CAALFM_C303100CA, CAALFM_C306150WA, CAALFM_C306170CA, CAALFM_C306350WA, CAALFM_C307050WA, CAALFM_C400390WA, CAALFM_C404510WA, CAALFM_C407150WA, CAALFM_C503560WA, CAALFM_C503830CA, CAALFM_C504410CA, CAALFM_C505150CA, CAALFM_C601220CA, CAALFM_C601920CA, CAALFM_C603550CA, CAALFM_CR00750CA, CAALFM_CR02120CA, CAALFM_CR02430CA,
CAALFM_CR02510WA, CAALFM_CR03240CA, CAALFM_CR03310CA, CAALFM_CR03330WA, CAALFM_CR03510WA, CAALFM_CR09490WA, CAP1, CAP4, CAS1, CAT8, CBF1, CDL1, CGA1, CPH1, CPH2, CRZ1, CRZ2, CSR1, CTA4, CTA7, CTA8, CTF1, CTM1, CUP2, CUP9,
CWT1, CZF1, DAL81, ECM22, EFG1, EFH1, ESA1, FCR1, FCR3, FGR15, FGR17, FGR27, FGR3, FHL1, FKH2, FLO8, GAL4, GAT1, GCN4, GLN3, GRF10, GZF3, HAC1, HAL9, HAP2,
HAP3, HAP31, HAP43, HAP5, HCM1, HFL1, HIR3, HMS1, HOT1, HST1, IFH1, INO2, IRF1, KCS1, LEU3, LYS14, LYS142, LYS143, LYS144, MAC1, MBF1, MBP1, MCM1, MDM34, MED1,
MED10, MED11, MED14, MED15, MED16, MED17, MED18, MED19, MED20, MED21, MED22, MED4, MED5, MED7, MED8, MED9, MET28, MET32, MET4, MIG1, MIG2, MNL1, MRR1, MRR2, MSN4,
MSS11, MTLA1, MTLA2, MTLALPHA1, MTLALPHA2, NDE1, NDT80, NGG1, NGS1, NRG1, OFI1, OPI1, PHO4, PPR1, PUT3, PZF1, RAD18, RBF1, RCA1, REP1, RFG1, RFX1, RFX2, RGT1, RHA1,
RIM101, RLM1, RME1, ROB1, RON1, RPN4, RRN11, RTG1, RTG3, SAS3, SEF1, SEF2, SFH1, SFL1, SFL2, SFP1, SFU1, SIN3, SIP5, SIR2, SIZ1, SKN7, SKO1, SNF5, SOH1,
SPT14, SPT20, SPT23, SPT3, SPT5, SRB8, SRB9, SSN6, STB5, STP1, STP2, STP4, SUC1, SUT1, SWC4, SWI4, SWI6, TAC1, TAF14, TAF145, TAF60, TBF1, TBP1, TEA1, TEC1,
TFB3, THI20, TRY4, TRY5, TUP1, TYE7, UGA3, UGA32, UGA33, UME6, UME7, UPC2, URE2, WAR1, WOR1, WOR2, YOX1, ZCF1, ZCF10, ZCF11, ZCF13, ZCF14, ZCF15, ZCF16, ZCF17,
ZCF18, ZCF19, ZCF2, ZCF20, ZCF21, ZCF22, ZCF23, ZCF24, ZCF25, ZCF26, ZCF27, ZCF28, ZCF29, ZCF3, ZCF30, ZCF31, ZCF32, ZCF35, ZCF38, ZCF39, ZCF4, ZCF5, ZCF6, ZCF7, ZCF8,
ZCF9, ZFU2, ZMS1, ZNC1, ZPR1
